# T cell, Heart muscle

Organism: Homo sapiens
Source: CellMarker 2.0
Tissue: Heart muscle
Condition: normal

Marker genes (1):
- CD3: experiment (PMID 34870762)

Cell Ontology: CL:0000084
Papers: Single-cell transcriptomic identified HIF1A as a target for attenuating acute rejection after heart transplantation. Basic research in cardiology 2021 (PMID 34870762)
